microRNA set: S100A10
Species: Homo sapiens
Database: miEAA, NPInter mature

microRNAs (20):
hsa-miR-100-5p, hsa-miR-1306-3p, hsa-miR-135b-5p, hsa-miR-140-3p, hsa-miR-146a-3p, hsa-miR-146b-5p, hsa-miR-185-3p, hsa-miR-18a-3p, hsa-miR-18b-5p, hsa-miR-205-5p, hsa-miR-30b-3p, hsa-miR-30d-3p, hsa-miR-30e-3p, hsa-miR-379-3p, hsa-miR-409-5p, hsa-miR-4644, hsa-miR-4735-5p, hsa-miR-486-3p, hsa-miR-7153-5p, hsa-miR-758-3p
